Gene list: Cartilage
Organism: Homo sapiens
Source: Enrichr library Jensen TISSUES
Set type: genes or proteins expressed in a tissue or cell type
Resource: http://tissues.jensenlab.org/

Genes (24):
- COMP (cartilage oligomeric matrix protein)
- CLEC3A (C-type lectin domain family 3 member A)
- PAPSS2 (3'-phosphoadenosine 5'-phosphosulfate synthase 2)
- ARL5B (ARF like GTPase 5B)
- LUM (lumican)
- MATN3 (matrilin 3)
- COL24A1 (collagen type XXIV alpha 1 chain)
- COL9A3 (collagen type IX alpha 3 chain)
- BHLHE40 (basic helix-loop-helix family member e40)
- HTRA1 (HtrA serine peptidase 1)
- FN1 (fibronectin 1)
- COL9A2 (collagen type IX alpha 2 chain)
- ASPN (asporin)
- FGFRL1 (fibroblast growth factor receptor like 1)
- CRTAC1 (cartilage acidic protein 1)
- ZFP37 (ZFP37 zinc finger protein)
- CALCR (calcitonin receptor)
- FEM1C (fem-1 homolog C)
- COL27A1 (collagen type XXVII alpha 1 chain)
- SERPINH1 (serpin family H member 1)
- TNC (tenascin C)
- CHI3L1 (chitinase 3 like 1)
- ADAM17 (ADAM metallopeptidase domain 17)
- COL22A1 (collagen type XXII alpha 1 chain)
